Set: Other disorders of peritoneum
Species: Homo sapiens
Database: Enrichr library PheWeb 2019
Set type: genes mapped to variants associated with a trait
Resource: http://pheweb.sph.umich.edu/

Genes (25):
- SLC35B4 (solute carrier family 35 member B4)
- HIVEP2 (HIVEP zinc finger 2)
- CDH9 (cadherin 9)
- MBL2 (mannose binding lectin 2)
- MMS19 (MMS19 cytosolic iron-sulfur assembly component)
- DMRT1 (doublesex and mab-3 related transcription factor 1)
- ADGRG6 (adhesion G protein-coupled receptor G6)
- CRYBA4 (crystallin beta A4)
- EXOSC1 (exosome component 1)
- BOD1L1 (biorientation of chromosomes in cell division 1 like 1)
- DKK1 (dickkopf Wnt signaling pathway inhibitor 1)
- ASZ1 (ankyrin repeat, SAM and basic leucine zipper domain containing 1)
- RBM11 (RNA binding motif protein 11)
- C1GALT1 (core 1 synthase, glycoprotein-N-acetylgalactosamine 3-beta-galactosyltransferase 1)
- DDHD1 (DDHD domain containing 1)
- LAMC3 (laminin subunit gamma 3)
- SOX11 (SRY-box transcription factor 11)
- SLC28A1 (solute carrier family 28 member 1)
- ODF1 (outer dense fiber of sperm tails 1)
- UBTD1 (ubiquitin domain containing 1)
- MBOAT1 (membrane bound glycerophospholipid O-acyltransferase 1)
- CNTNAP5 (contactin associated protein family member 5)
- TMEM135 (transmembrane protein 135)
- TBX20 (T-box transcription factor 20)
- COL4A1 (collagen type IV alpha 1 chain)
